Pathway: Passive transport by Aquaporins
Species: Rattus norvegicus
Database: Reactome, Enrichment Map gene sets
Identifier: R-RNO-432047.1
Note: members projected from human orthologs

Genes (11):
- Aqp1 (aquaporin 1)
- Aqp11 (aquaporin 11)
- Aqp12a (aquaporin 12A)
- Aqp2 (aquaporin 2)
- Aqp3 (aquaporin 3 (Gill blood group))
- Aqp4 (aquaporin 4)
- Aqp5 (aquaporin 5)
- Aqp7 (aquaporin 7)
- Aqp8 (aquaporin 8)
- Aqp9 (aquaporin 9)
- Mip (major intrinsic protein of lens fiber)
